GAD2 (Homo sapiens): relations recorded in curated interaction databases

GAD2 interacts with ABHD5 (IntAct/BioGRID) [PMID 32296183]; AGTRAP (IntAct/BioGRID) [PMID 25416956, 32296183]; APOC2 (BioGRID) [PMID 32296183]; APOC4 (IntAct/BioGRID) [PMID 32296183]; ARL13B (IntAct/BioGRID) [PMID 32296183]; ARL6IP1 (IntAct/BioGRID) [PMID 25416956, 32296183]; ARMC12 (IntAct/BioGRID) [PMID 32296183]; BASP1 (BioGRID) [PMID 23376695]; BSND (IntAct/BioGRID) [PMID 32296183]; CACNG1 (IntAct/BioGRID) [PMID 32296183]; CALM1 (BioGRID) [PMID 15686475]; CALM2 (BioGRID) [PMID 15686475]; CALM3 (BioGRID) [PMID 15686475]; CMTM5 (IntAct/BioGRID) [PMID 25416956, 32296183]; CPLX4 (IntAct/BioGRID) [PMID 32296183]; CYB561D1 (IntAct/BioGRID) [PMID 32296183]; DERL1 (IntAct/BioGRID) [PMID 32296183]; DERL3 (IntAct/BioGRID) [PMID 32296183]; DGAT2L6 (IntAct/BioGRID) [PMID 32296183]; DMKN (IntAct/BioGRID) [PMID 32296183]; F10 (HPRD) [PMID 14576464]; FADS6 (IntAct/BioGRID) [PMID 32296183]; FAM114A2 (IntAct/BioGRID) [PMID 32296183]; FAM163A (IntAct/BioGRID) [PMID 32296183]; FTCD (IntAct) [PMID 35914814].
GAD2 interacts with GAD1 (BioGRID/HPRD) [PMID 7836456]; HIGD1C (IntAct/BioGRID) [PMID 32296183]; LDAF1 (IntAct/BioGRID) [PMID 25416956, 32296183]; LIME1 (IntAct/BioGRID) [PMID 32296183]; MAL2 (IntAct/BioGRID) [PMID 25416956, 32296183]; MEST (IntAct/BioGRID) [PMID 32296183]; MRM3 (IntAct/BioGRID) [PMID 32296183]; PBX3 (IntAct/BioGRID) [PMID 32296183]; PLIN3 (IntAct/BioGRID) [PMID 32296183]; PRKACA (BioGRID) [PMID 15147202]; PRKCE (BioGRID/HPRD) [PMID 15147202]; RDH10 (IntAct/BioGRID) [PMID 32296183]; RHEX (IntAct/BioGRID) [PMID 32296183]; RPRM (IntAct/BioGRID) [PMID 32296183]; SCAMP1 (IntAct/BioGRID) [PMID 32296183]; SDR16C5 (IntAct/BioGRID) [PMID 32296183]; SEC22A (IntAct/BioGRID) [PMID 32296183]; SMPD2 (IntAct/BioGRID) [PMID 32296183]; SPG21 (IntAct/BioGRID) [PMID 32296183]; SYCE2 (IntAct/BioGRID) [PMID 32296183]; SYNGR3 (IntAct/BioGRID) [PMID 32296183]; TMEM120B (IntAct/BioGRID) [PMID 32296183]; TMEM128 (IntAct/BioGRID) [PMID 32296183]; TNFRSF10D (IntAct/BioGRID) [PMID 32296183]; TSPAN33 (IntAct/BioGRID) [PMID 32296183].
GAD2 interacts with ZDHHC17 (BIND) [PMID 15603740].
GAD2 is affected by pyridoxal 5'-phosphate (IntAct) [PMID 14681455, 20636380].
GAD2 is in a complex with GAD1 (IntAct) [PMID 14681455, 20636380].